# Developmental Coordination Disorder

Organism: Homo sapiens
Source: Enrichr library DisGeNET
Set type: genes associated with a disease
Resource: https://www.disgenet.org

Genes (9):
AKAP5, CAMKMT, CLN6, DCD, DISC1, FGFR2, OGG1, PTEN, SHANK1
